Organism: Mus musculus
Source: MSigDB 2026.2.Mm, Mammalian Phenotype Ontology

Members (70):
4930451I11Rik, 4930590J08Rik, Ace, Acrbp, Actrt3, Ahr, Armc12, Bcl6, Ccdc136, Ccdc87, Ccer1, Cep128, Cep78, Cfap206, Csf1, Csl, Cst8, Ct55, Cylc1, Dkkl1, Dnah1, Enkur, Ephb6, Eqtn, Fbxo24,
Frey1, Fyn, Gm128, Golga3, Gpx4, Iqcn, Kdm3b, Kif9, Lsm14b, Lypd4, Lztfl1, Misfa, Mtmr14, Nicol1, Nlrp2, Nos3, Or4m1, Parp11, Pip5k1a, Pip5k1b, Pla2g3, Pmis2, Prss21, Prss55, Sec23ip,
Septin12, Slc22a14, Slc35g3, Smap2, Spaca4, Spata2, Spata46, Spem2, Spesp1, Tex101, Tex44, Tmem95, Tmprss12, Trpv6, Tsks, Ttll5, Txnrd3, Tysnd1, Vdac3, Zdhhc19

Gene list: MP_DECREASED_FERTILIZATION_FREQUENCY
the number of secondary oocytes each penetrated by a spermatozoon followed by fusion of the male and female pronuclei are fewer than expected
Exact source: MP:0009647
